Organism: Danio rerio
Source: Gene Ontology annotations
Aspect: molecular function
Evidence codes: IBA biological aspect of ancestor; IEA electronic annotation; ISS sequence or structural similarity

Genes annotated directly (2):
- st6gal1 (ST6 beta-galactosamide alpha-2,6-sialyltranferase 1): enables, IEA; IBA; ISS PMID:15843597
- st6gal2a (ST6 beta-galactosamide alpha-2,6-sialyltranferase 2a): enables, IEA; IBA; ISS PMID:15843597

GO term: beta-galactoside alpha-2,6-sialyltransferase activity
Catalysis of the reaction: CMP-N-acetylneuraminate + beta-D-galactoside = N-acetyl-alpha-neuraminyl-(2->6)-beta-D-galactosyl derivative + CMP + H+.
Identifier: GO:0003835
Synonyms: beta-galactosamide alpha-2,6-sialyltransferase activity; beta-galactoside alpha-(2,6)-sialyltransferase
Parent terms: is a sialyltransferase activity
